Venezuelan equine encephalitis virus non-structural protein nsp3 (gene: NS)
Homo sapiens, Enrichr library Virus-Host PPI P-HIPSTer 2020

Set type: human proteins that interact, or are predicted to interact, with a virus or viral protein
Resource: http://phipster.org/

Genes (21):
- ARHGEF4 (Rho guanine nucleotide exchange factor 4)
- ATM (ATM serine/threonine kinase)
- BRCA1 (BRCA1 DNA repair associated)
- CDK2 (cyclin dependent kinase 2)
- CSNK2A1 (casein kinase 2 alpha 1)
- ELAVL1 (ELAV like RNA binding protein 1)
- ESR1 (estrogen receptor 1)
- GRB2 (growth factor receptor bound protein 2)
- ITGA4 (integrin subunit alpha 4)
- SFN (stratifin)
- SRC (SRC proto-oncogene, non-receptor tyrosine kinase)
- STAT1 (signal transducer and activator of transcription 1)
- STAT3 (signal transducer and activator of transcription 3)
- TERF1 (telomeric repeat binding factor 1)
- TERF2 (telomeric repeat binding factor 2)
- YWHAB (tyrosine 3-monooxygenase/tryptophan 5-monooxygenase activation protein beta)
- YWHAE (tyrosine 3-monooxygenase/tryptophan 5-monooxygenase activation protein epsilon)
- YWHAG (tyrosine 3-monooxygenase/tryptophan 5-monooxygenase activation protein gamma)
- YWHAH (tyrosine 3-monooxygenase/tryptophan 5-monooxygenase activation protein eta)
- YWHAQ (tyrosine 3-monooxygenase/tryptophan 5-monooxygenase activation protein theta)
- YWHAZ (tyrosine 3-monooxygenase/tryptophan 5-monooxygenase activation protein zeta)
